Organism: Schizosaccharomyces pombe
Source: Gene Ontology annotations
Aspect: molecular function
Evidence codes: NAS non-traceable author statement

Genes annotated directly (1):
- vta1 (Vts1 family protein): enables, NAS

Further genes annotated to more specific terms (7):
- fes1 (Hsp70 nucleotide exchange factor)
- bag101
- lsh1 (protein Lhs1)
- sil1 (protein Sil1)
- mge1 (GrpE domain-containing chaperone mge1)
- pss1 (heat shock protein Pss1)
- bag102

GO term: ATPase regulator activity
Binds to and modulates the activity of an ATP hydrolysis activity.
Identifier: GO:0060590
Synonyms: ATP hydrolysis regulator activity
Parent terms: is a nucleoside-triphosphatase regulator activity
Child terms with annotated genes: adenyl-nucleotide exchange factor activity (7)
